# actomyosin contractile ring assembly actin filament bundle convergence

Organism: Nakaseomyces glabratus CBS 138
Source: Gene Ontology annotations
Aspect: biological process
Evidence codes: IEA electronic annotation

A process of actin filament bundle distribution that occurs in the context of assembling an actomyosin contractile ring during cytokinesis, and that results in the compaction of actin filaments into a tight ring.

Genes annotated directly (1):
- CAGL0H00891g: acts upstream of or within, IEA

Identifier: GO:0071520
Synonyms: actin filament bundle convergence involved in cytokinetic actomyosin contractile ring assembly
Parent terms: is a actin filament bundle convergence; is a actomyosin contractile ring assembly actin filament organization
